# meiotic sister chromatid cohesion

Organism: Homo sapiens
Source: Gene Ontology annotations
Aspect: biological process
Evidence codes: IBA biological aspect of ancestor; IEA electronic annotation; ISS sequence or structural similarity

The cell cycle process in which sister chromatids of a replicated chromosome are joined along the entire length of the chromosome during meiosis.

Genes annotated directly (3):
- HORMAD1 (HORMA domain containing 1): involved in, ISS; IEA
- HORMAD2 (HORMA domain containing 2): involved in, ISS; IEA
- GTF2B (general transcription factor IIB): involved in, IEA

Genes annotated directly: involved in, IBA (5):
SGO1 PPP2R5D SGO2 REC8 PPP2R5C

Further genes annotated to more specific terms (12):
- BUB1 (BUB1 mitotic checkpoint serine/threonine kinase)
- BUB1B (BUB1 mitotic checkpoint serine/threonine kinase B)
- ESPL1 (extra spindle pole bodies like 1, separase)
- MEIKIN (meiotic kinetochore factor)
- PPP2R1A (protein phosphatase 2 scaffold subunit Aalpha)
- PPP2R1B (protein phosphatase 2 scaffold subunit Abeta)
- PTTG1 (PTTG1 regulator of sister chromatid separation, securin)
- RAD21 (RAD21 cohesin complex component)
- RAD21L1 (RAD21 cohesin complex component like 1)
- SMC1B (structural maintenance of chromosomes 1B)
- SMC3 (structural maintenance of chromosomes 3)
- STAG3 (STAG3 cohesin complex component)

Identifier: GO:0051177
Parent terms: is a sister chromatid cohesion
Child terms with annotated genes: meiosis I sister chromatid cohesion (1); establishment of meiotic sister chromatid cohesion (6); maintenance of meiotic sister chromatid cohesion (2); meiotic sister chromatid cohesion, centromeric (5)
